Organism: Mus musculus
Source: miEAA, GO Annotations indirect mature

microRNAs (4):
- mmu-miR-149-5p
- mmu-miR-193b-3p
- mmu-miR-221-3p
- mmu-miR-222-3p

microRNA set: melanocyte adhesion (GO:0097326)
